# Usher syndrome type 1D

Organism: Danio rerio
Source: Alliance of Genome Resources disease annotations
Evidence codes: IEA electronic annotation

An Usher syndrome type 1 that has material basis in homozygous or compound heterozygous mutation in the CDH23 gene on chromosome 10q22.

Associated genes (3):
- cdh23 (cadherin related 23): implicated via orthology, IEA based on CDH23 (Hsa), Cdh23 (Mmu)
- pcdh15b (protocadherin-related 15b): implicated via orthology, IEA based on PCDH15 (Hsa)
- pcdh15a (protocadherin-related 15a): implicated via orthology, IEA based on PCDH15 (Hsa)

Identifier: DOID:0110831
Synonyms: USH1D; Usher syndrome, type ID
Parent terms: is a digenic disease; is a Usher syndrome type 1
